Organism: Homo sapiens
Source: Enrichr library Azimuth 2023
Set type: marker genes of a cell type
Resource: https://azimuth.hubmapconsortium.org/

Genes (9):
DPP6, CHGB, CACNA2D3, SLC24A2, SLC18A1, DBH, AGBL4, RGS5, FGF14

Set: Fetal Development-L2-Adrenal-Sympathoblasts
